Nucleosome assembly
Homo sapiens, Harmonizome dataset Reactome Pathways 2014

The aggregation, arrangement and bonding together of a nucleosome, the beadlike structural units of eukaryotic chromatin composed of histones and DNA. (Gene Ontology, GO_0006334)

Link: http://www.reactome.org/PathwayBrowser/#/R-HSA-774815
Set type: pathway

Genes (52):
- KNL1 (kinetochore scaffold 1)
- H2BC3 (H2B clustered histone 3)
- STRA13
- H2AC7 (H2A clustered histone 7)
- H2AC20 (H2A clustered histone 20)
- H2BC4 (H2B clustered histone 4)
- H2BC26 (H2B clustered histone 26)
- CENPP (centromere protein P)
- H2AC6 (H2A clustered histone 6)
- HJURP (Holliday junction recognition protein)
- CENPI (centromere protein I)
- CENPH (centromere protein H)
- H2AC4 (H2A clustered histone 4)
- H2BC5 (H2B clustered histone 5)
- H2AX (H2A.X variant histone)
- CENPO (centromere protein O)
- CENPL (centromere protein L)
- H2AC14 (H2A clustered histone 14)
- MIS18A (MIS18 kinetochore protein A)
- H2BC12L (H2B clustered histone 12 like)
- CENPW (centromere protein W)
- CENPA (centromere protein A)
- RBBP4 (RB binding protein 4, chromatin remodeling factor)
- CENPK (centromere protein K)
- CENPU (centromere protein U)
- H2BC21 (H2B clustered histone 21)
- H2AZ1 (H2A.Z variant histone 1)
- H2BC17 (H2B clustered histone 17)
- CENPN (centromere protein N)
- H2BC15 (H2B clustered histone 15)
- CENPQ (centromere protein Q)
- H2BC11 (H2B clustered histone 11)
- CENPC (centromere protein C)
- SMARCA5 (SNF2 related chromatin remodeling ATPase 5)
- CENPT (centromere protein T)
- H2BC13 (H2B clustered histone 13)
- NPM1 (nucleophosmin 1)
- MIS18BP1 (MIS18 binding protein 1)
- ITGB3BP (integrin subunit beta 3 binding protein)
- H2BC9 (H2B clustered histone 9)
- H2BC12 (H2B clustered histone 12)
- OIP5 (Opa interacting protein 5)
- H2AC18 (H2A clustered histone 18)
- H2BC14 (H2B clustered histone 14)
- RBBP7 (RB binding protein 7, chromatin remodeling factor)
- CENPS (centromere protein S)
- H2AB1 (H2A.B variant histone 1)
- H2BC1 (H2B clustered histone 1)
- CENPM (centromere protein M)
- H4C1 (H4 clustered histone 1)
- RUVBL1 (RuvB like AAA ATPase 1)
- RSF1 (remodeling and spacing factor 1)
